Organism: Mus musculus
Source: Mouse Genome Informatics, Mammalian Phenotype annotations of single-gene genotypes

Genes whose perturbation gives this phenotype (1):
- Foxf2 (forkhead box F2): Foxf2<W174R>/Foxf2<+> PMID:22022403

Phenotype: optic nerve swelling
accumulation of an excessive amount of fluid in the optic nerve; usually associated with an increase in intraocular pressure
Identifier: MP:0006223
Parent terms: is a abnormal optic nerve morphology; is a edema
